Organism: Homo sapiens
Source: miEAA, NPInter mature

microRNAs (3):
hsa-miR-3184-3p hsa-miR-423-5p hsa-miR-9-5p

microRNA set: AC093642.3
